# ZNF197 (zinc finger protein 197)

Organism: Homo sapiens
Source: ChEA3 tissue library, retina
Content: genes co-expressed with the factor in samples of this tissue

Co-expressed genes (300):
MATR3 RSBN1 ZNF518A CASD1 RP11-213G2.3 ZMYM2 TTLL7 TOP2B AKT3 PDIK1L FAM184A SPAST THAP9 ACVR2A AGO4 ELF2 SMARCA5 CCNT2 C9orf72 CEP290 REV1 RFX3 SECISBP2 USPL1 BTAF1
PMS1 N4BP2 KMT5B MAP4K3 SP4 OSGEPL1 ZMYM5 CREB1 TADA1 STXBP5L MIER3 TMEM170B ZNF502 FZD3 CEP85L EPC2 MAPK8 TTC21B KIDINS220 LCA5 HFM1 ZFP37 NSD3 ARID4B METTL14
PCM1 SSBP2 PCF11 ZBTB44 CNTRL RBBP4 KDM5B YTHDC1 ZNF10 RLF C1QTNF3-AMACR ZBTB18 RBM12B BCLAF1 ZBTB10 PTAR1 JMY CAND1 AASDH SF3B1 STOX2 ZNF721 SNAPC3 TRIM24 ZNF214
PPM1L RSBN1L TXNDC16 SENP7 CLASP2 NAA16 P2RY1 ZNF654 PEX1 ZNF678 LZTFL1 ZDHHC21 ADGRB3 PGAP1 AC125232.1 DCAF16 UBXN7 USP47 PURG DPY19L2 ZFP62 CRBN SENP6 ZSCAN12 TSLIG2
MEIS1 ANKRD26 ARMC8 C2CD5 ZNF655 ZNF138 GTF2I MFSD8 OGA CARF PPIEL ZNF84 SAMTOR RNF144A SRPK2 MAP3K4 ZNF510 ZBED8 PRKRA RP4-777O23.3 ZDHHC17 RCOR3 CLHC1 ZSCAN26 ZNF25
ANKRD46 TNKS ZNF354C REPS1 GPM6A CXXC4 GTF2IRD2B GLCCI1 BBIP1 DOP1A STAG1 CNOT6L ZNF250 NR2C2 ZNF518B GKAP1 STRBP TTC32 CSRNP3 MICU3 ZNF608 ZNF638 TMEM161B CRACD ZNF189
PAN3 MACO1 ZBTB41 EPM2AIP1 CNOT7 PAPOLG AUH CHD7 PTBP2 NRCAM GPBP1 KLHL28 PPM1A ZNF514 MATCAP2 UBR5 PHIP ZKSCAN7 RP3-403A15.5 TBL1XR1 EML1 THSD7A PLCL2 ZNF644 EPB41L5
TRDMT1 ATF7IP ARL5B MTF2 CENPC KIAA1958 PCMTD1 HSF2 WDR35 KLHL23 RMND5A TRAPPC11 U2SURP SRSF12 ZHX1 FAM117B PTPN4 SOS2 CEP295 SLC4A8 ZNF454 ZNF879 ZBTB37 MINDY3 MON2
EFCAB7 DCLK1 PBRM1 KBTBD6 EMSY IQCB1 ZNF292 SMARCAD1 SCRN3 TUT4 RSF1 TRIM33 ADGRL2 LARP1B CAMSAP2 GDAP1 WDR48 ETNK1 LATS1 KRIT1 NSUN6 ZNF22 ATM ICA1L IPMK
CPSF6 FSD1L DACH1 KDM3A ID4 CREBZF ZBTB26 RUFY3 LCOR LCORL AFTPH NBEA ATAD2B CD207 MED13L EIF4A2 SCARB2 ZNF484 GRIP1 RNF38 KDM3B MPDZ PLEKHA8 NUCKS1 KLHL24
DENND4C RASA4CP INTS8 CEP97 EPHA3 ZBED8L MARK1 RASGEF1B TRIM9 SP3 DMTF1 RAB28 ATF2 ZSCAN23 DCLK2 KIF27 BHLHE22 ACVR2B PHF3 ZNF141 ZKSCAN1 ARMC2 AZIN1 ZNF660 NT5C3A
CCDC191 TRMT13 ZEB1 DYRK2 JAKMIP2 DHX36 LSM11 AKAP7 HNRNPU HEATR5B CILK1 CAPN7 NEK4 WDFY3 MIOS CEP15 MSL2 ERCC6L2 ERC2 NKTR DIP2B WDR19 CDH12P2 FIGLA SEC22A
